Organism: Homo sapiens
Source: Gene Ontology annotations
Aspect: biological process
Evidence codes: IBA biological aspect of ancestor; IDA direct assay; IEA electronic annotation; IMP mutant phenotype; ISS sequence or structural similarity; NAS non-traceable author statement

Genes annotated directly (18):
- ARG1 (arginase 1): involved in, IEA
- BATF (basic leucine zipper ATF-like transcription factor): involved in, ISS; IEA
- BATF2 (basic leucine zipper ATF-like transcription factor 2): involved in, ISS; IEA
- CCDC88B (coiled-coil and HOOK domain protein 88B): involved in, IEA
- CLEC7A (C-type lectin domain containing 7A): involved in, NAS PMID:11567029
- DEFB130A (defensin beta 130A): involved in, IMP in interaction with taxon 137071 PMID:28181499; IMP in interaction with taxon 36329 PMID:28181499; IMP in interaction with taxon 57267 PMID:28181499
- GBP1 (guanylate binding protein 1): involved in, IDA PMID:31268602; IDA PMID:37797010
- GBP2 (guanylate binding protein 2): involved in, IBA
- GBP4 (guanylate binding protein 4): involved in, IBA
- GBP6 (guanylate binding protein family member 6): involved in, IBA
- GBP7 (guanylate binding protein 7): involved in, ISS; IBA
- IRF4 (interferon regulatory factor 4): involved in, ISS; IEA
- LYST (lysosomal trafficking regulator): involved in, ISS
- MIRLET7I (microRNA let-7i): involved in, IMP (occurs in cholangiocyte) in interaction with taxon 5807 PMID:17660297
- MYD88 (MYD88 innate immune signal transduction adaptor): involved in, ISS (occurs in cholangiocyte) in interaction with taxon 5807
- NKG7 (natural killer cell granule protein 7): involved in, IDA PMID:32839608; IEA
- PF4 (platelet factor 4): involved in, IDA in interaction with taxon 5833 PMID:23245326
- SLC11A1 (solute carrier family 11 member 1): involved in, ISS

GO term: defense response to protozoan
Reactions triggered in response to the presence of a protozoan that act to protect the cell or organism.
Identifier: GO:0042832
Synonyms: defence response to pathogenic protozoa; defence response to protozoa; defence response to protozoon; defense response to pathogenic protozoa; defense response to protozoa; defense response to protozoon
Parent terms: is a response to protozoan; is a defense response to other organism
